Set: Alcoholism
Species: Homo sapiens
Database: Harmonizome dataset HuGE Navigator Gene-Phenotype Associations
Set type: phenotype
Association: gene-phenotype associations by automated GWAS curation
Measurement: genetic association by text-mining

Genes (626):
ASPA CFI IGF1R PAX6 NPY2R GRM4 CNGB1 IL4 GRIA3 IL1R1 OPRD1 TIPARP CHRNA3 OPRM1 GSTCD PRSS1 ARSA GLRB GLRA1 CYP19A1 POMC GABRE SPINK1 ARID5A CRHR2
AGTR1 ADH6 PNOC TBCK RRH RYR3 KPNA3 GHRL CPE MT-ND1 PDE7B DOCK2 ABLIM1 SH3BP5 MYO16 ADCY3 KDM4C ACTN2 GRIK1 CPO GRIN2B KRAS GLI2 LRPPRC COBLL1
OPTC TTC12 GRIA4 SOD1 AP1AR OPN4 HOMER2 TOP2B TGFB2 FTO PTPRZ1 PRKCE GRIN1 AIMP1 CCL2 TMEM108 THAP1 IL6 NUFIP1 ADCY7 MAPK1 LARGE1 NEUROD2 DSCAML1 NFKB1
AFAP1L2 GABRG1 LRIT3 LTA ATP7B PDE5A ADRB2 CCKAR UNC79 GRIA2 RPL34 CRHBP NCAM1 GLUD1 CPQ PPP1R1B NTSR2 DBI METTL14 BMAL1 MPDZ IDO1 MT-ND6 MYO6 GABRR1
DBH GABRG3 PPARG CREB1 LRP8 TRAM1L1 MTIF2 HNRNPA2B1 PDLIM5 VIP SLC2A9 RARG OSTC MANBA GRM3 RARA FDFT1 CENPE F2 GPHN SLC67A1 MMP9 GAR1 SLC6A3 TGFB1
PCDH15 AVPR1A SAT1 NCOA3 CXCL8 MTSS1 QDPR PCLO MCUB GNB3 CXCR2 RXRG VDR ST6GALNAC3 GABRA4 GATA4 PTPRB SGCE OR51L1 AKR1C3 SGMS2 CAMK2A DDC CHRNA5 COL4A2
MGLL SCN8A PDYN HLA-DRA SYNPO2 ERCC4 RAD51AP1 SLC6A4 ALDH5A1 ADH7 IL1RN ASTN1 ELOVL6 GABRA6 EFHC1 ADH1C MEMO1 CAMK2B AUTS2 RXRA KCNJ6 SDHAF3 GRM7 CHRNB4 PRKG2
PLCE1 GRM8 PTPRE NTM SYNE1 DPYSL2 HLA-A COL25A1 PRDM5 MAPK3 NRXN1 OPRL1 CCDC88A DLST CCKBR GSK3B PTP4A1 DDX6 VCAN SORBS1 ADH5 GRIA1 TFAP2B CHRNA4 PAICS
PAPSS1 ADRA2C ACADS HNMT TLR2 DNASE2B CXCL1 ACTN4 FABP2 IMPG1 CHRNB3 CHRM4 ADCY2 NR3C2 SIX3 ADCY1 NEUROG2 SLC18A2 HLA-B SERINC2 CEL CDH12 IL1B FAAH ABO
NR2C2 TPH1 ARHGEF38 RARB REN ZFHX3 AKR1C1 ADCY8 CAT FKBP5 INTS12 HAAO PDE10A CACNA1C BDH2 ENPEP HLA-C OPRK1 NPY1R IL1A GABRA3 FSIP2 FBLN2 MATN3 SLC29A1
PER3 MYL5 NPNT DYNC1I1 RGS4 PTPRD FOSL2 BCL2 GALR1 LILRA1 GABRB2 GMPS CUBN NR3C1 FBLN5 ANKK1 MAD2L1 HADH ADH1B NKAIN1 HGD PTPRR VIPR2 BRAF ALDH1A1
ADCYAP1 PDE4B NFKBIA SLC32A1 ABCB1 SLC6A2 AKR1C4 MACROH2A1 DDO TERF2 HTR2B CACNB2 BUB1 ARLN DHFR MAT1A PENK TNF STON2 GAD1 GLRA2 PLA2G12A TIFA GRK5 CFTR
GRIK3 RGS20 GCH1 NRP1 NOS1 CHRNB2 ERMN CNTNAP2 TIMELESS F5 OR52A1 SLC9B2 SSTR5 XPC FOS CYP1A1 CHRNA1 LEF1 CARTPT GABRA1 TPH2 CHRM2 DKK2 TSC2 IRF8
SLC1A2 MT-ATP6 ADD1 PUS10 CDK5R1 CYP11B2 GABRB1 ABCB11 USP53 GABRD ACE CYP2E1 KCNH1 RPA3 ARHGAP10 CHRM5 PTPRN2 SLC6A7 ARHGAP15 ADRA2A ARL6IP5 ID4 ADAMTS13 CCL3 CARS1
EGF CSNK1E AR FGF5 DLG4 NDST4 ARRB2 CPLX1 XRCC5 CAMK4 LHX6 CTLA4 HOMER1 BNIP3 RAP1GAP UGDH OXT PITX2 SYNPO RFX4 IPO11 GNAS ADRA1A TRAF7 TAX1BP1
DRD5 PNPLA3 ETNPPL EP300 LRP2 CASP6 CES1 TAS2R38 TGOLN2 FLT3 GALR3 HTR1B GLO1 NKX2-1 TCN2 GALR2 NPY BMAL2 GRM5 SLC6A9 ROBO2 PHF3 PHLDA2 LOC349160 LOC100507053
ABL1 NEFM PDSS1 DICER1 GRIK4 SLC6A5 ADCY4 CDH13 RPA2 CCK NPY5R SIGMAR1 CNR1 TBCA HYPK RFC1 LMO1 GRIN2C DRD2 ARSJ NAP1L4 NPAS2 TGFA PTPRM GABRQ
PPP1R1C CHRNA2 CDK5RAP2 FOSL1 CRHR1 IL12B DSPP DRD3 SLC10A2 PTPRG APOBEC3B DLG1 NLGN4X ADRA2B CHN1 C15orf32 ADAMTS8 MAOB SNORA54 CHRNA6 TRIB2 ALPK1 GRIN2A NR4A2 THEMIS
GSTZ1 UBE2D3 PRKRA ADH4 NAT1 ADAM11 ERC1 TAC1 FARP2 AVPR1B CHRM3 SOD2 EEF1E1 HMGA1 MAPK14 ANK2 RORB COMT CXXC4 TLR4 CCDC63 HIP1 RXRB CACNA1H MGAT5
ERC2 PRSS12 BDKRB2 CHRM1 SGIP1 ADCY6 FAM241A SEC24B PKD1 CTNNA2 MSH2 FEV SRD5A2 CSRNP3 HTR2C DRD1 TBCE BDNF ITGB2 FEZ2 GRID1 HTR2A TH VWC2L ANKS1A
SRD5A1 CHRND TTL POU6F2 HTR3B GSTM1 ADA PRELP ADH1A GSTP1 GHSR BMPR1B ADCY5 HTR1A CD14 UGT8 LARP7 NDST3 NGF CRH GSTT1 FBN2 SURF1 CLOCK GABRA2
CBLN2 APOBEC3A ALDH2 HFE MARK1 TACR3 PURB GAD2 C1QTNF7 IFNG SNCA HTR7 GOT1 FOXC2 ADCY9 PLCL1 CAV3 UNC5C TAS2R16 ASIC2 TACR1 GAL MT-ND5 HTR3A PLCB4
PDE4D HLF KIF13B CAMK2D AGT COL4A3 CYP2U1 LEP HCRT ZNF638 CRY2 UBAP2 MTRR NTRK2 TP53 VWF NLGN1 PAWR KLF10 PATJ ACTA1 PTPRT GATAD2A EYA2 SYNGAP1
GABRG2 PRNP JUN IL10 PPA2 NEFL REG3A HTR5A PPM1G NRXN3 SEC24D MYO7A GABRB3 NTSR1 GABBR2 CES1P1 CNTN4 HTR1F EPHX1 DMP1 ITGA2 NDNF ABCG2 MAOA CSMD2
SLC6A13 PER2 JAK2 FYN ENTPD4 TESK2 IGFBP7 OSBPL5 CKAP2L FAH TET2 LAMB1 MTHFR SLC6A11 DRD4 APOE EHBP1 GUCY2D GABRR2 TOR1A ALDH1B1 RGS17 GRM1 ZGRF1 MYOZ2
NALCN
